GO Biological Process GeneRIF
Organism: Drosophila melanogaster
Source: FlyEnrichr
Each entry lists genes linked to the term through PubMed papers that mention both.

## female pronucleus assembly (GO:0035038)
Genes: tap, asf1, Hira

## female sex determination (GO:0030237)
Genes: en, Dll, Akh, Scr, nanos

## fertilization (GO:0009566)
Genes: Hira, Acp36DE, Mlh1, asf1, bcd

## filopodium assembly (GO:0046847)
Genes: dia, sn, ena, DAAM

## foregut morphogenesis (GO:0007440)
Genes: Inx2, so, sim, gl, e, tnc, ogre

## fucose metabolic process (GO:0006004)
Genes: Efr, Delta, fng, nac, N

## fucosylation (GO:0036065)
Genes: Efr, fng, Delta, nac, N

## fusome organization (GO:0045478)
Genes: exu, msps, asp, chb

## gastrulation (GO:0007369)
Genes: baz, sna, Rap1, Brd, cno, neur

## generation of neurons (GO:0048699)
Genes: 192347, Ilp7, Hr51, tra, barc, fru

## germ-band extension (GO:0007377)
Genes: upd2, dpp, wg, Mhc, twi, nej

## germ-line sex determination (GO:0018992)
Genes: 192347, otu, nito, Sxl, dsx, Phf7, zld

## germarium-derived cystoblast division (GO:0048142)
Genes: 249869, fu, brat, dpp

## glial cell fate determination (GO:0007403)
Genes: CycE, lbl, lbe, repo, gcm

## gliogenesis (GO:0042063)
Genes: gcm2, Oli, Pc, trx, bnl, InR, ey, gcm

## glucosamine catabolic process (GO:0006043)
Genes: ph-p, N, Eogt, bnl, 45938, sxc

## glucose homeostasis (GO:0042593)
Genes: CkIalpha, Tps1, Sik3, Hnf4, Treh

## glucosylceramide biosynthetic process (GO:0006679)
Genes: 192347, Gba1b, Gal, htl, InR, Gba1a, Acsl, GlcT

## glucosylceramide catabolic process (GO:0006680)
Genes: 192347, Gba1b, Gal, htl, InR, Gba1a, Acsl, GlcT

## glutamate secretion (GO:0014047)
Genes: Dg, Akh, Ilp3, mnd, AMPKalpha

## glutamine biosynthetic process (GO:0006542)
Genes: 192347, Amyrel, QC, orb2, AGO2, mah

## glutamine catabolic process (GO:0006543)
Genes: 192347, Amyrel, QC, orb2, AGO2, mah

## glutamine metabolic process (GO:0006541)
Genes: 192347, Amyrel, QC, orb2, AGO2, mah

## glycerol-3-phosphate biosynthetic process (GO:0046167)
Genes: Lpin, Gpat4, mino, Gk1, 5656948, Gpo1, Gpdh1

## glycerol-3-phosphate catabolic process (GO:0046168)
Genes: Lpin, Gpat4, mino, Gk1, 5656948, Gpo1, Gpdh1

## glycerol-3-phosphate metabolic process (GO:0006072)
Genes: Lpin, Gpat4, mino, Gk1, 5656948, Gpo1, Gpdh1

## glycine biosynthetic process from serine (GO:0019264)
Genes: sgg, Shmt, tau, Rdl, Jupiter

## glycogen biosynthetic process (GO:0005978)
Genes: arm, Sirt4, tra2, Scsalpha1, Akh, Adgf-A, myo

## glycogen metabolic process (GO:0005977)
Genes: arm, Sirt4, tra2, Scsalpha1, Akh, Adgf-A, myo

## glycolytic process (GO:0006096)
Genes: Sirt4, ft, Wwox, RNaseZ, Scsalpha1, Eno

## gonad morphogenesis (GO:0035262)
Genes: chinmo, Wnt6, piwi, Lmx1a, tra

## gonadal mesoderm development (GO:0007506)
Genes: shf, dlg1, l(2)gl, Ggamma1, Mdr49, 39019, hh, scrib

## habituation (GO:0046959)
Genes: Ku80, Fmr1, Or67d, Syn, Atx2, rg

## head development (GO:0060322)
Genes: rst, AGO1, Sac1, hb, E2f1, ey, Atf3

## heart contraction (GO:0060047)
Genes: mir-9a, Mlc-c, sqh, up, step, rhea

## heart formation (GO:0060914)
Genes: G9a, trr, aop, eve, cnn, Arc1, mbl, tn

## hemocyte migration (GO:0035099)
Genes: Pvf2, Pvf3, dia, wash, Rho1, ena, FoxL1, AdamTS-A

## hemolymph coagulation (GO:0042381)
Genes: CycE, Rpn3, Lsp1gamma, Hml, fon

## heterochromatin maintenance involved in chromatin silencing (GO:0070870)
Genes: Su(var)205, piwi, Su(var)3-9, Rrp6, Caf1-55

## heterochromatin organization (GO:0070828)
Genes: Lam, Top2, Kdm4A, wash, CTCF, Yeti, Chro

